Organism: Homo sapiens
Source: Harmonizome dataset DepMap CRISPR Gene Dependency
Set type: cell line
Association: gene-cell line associations by sensitivity of cell line to gene knockdown
Measurement: relative cell proliferation

Genes (374):
SMCP, PSD, TMEM202, KLHDC7A, SMARCC2, XYLB, DNAL1, OR10G4, OR10J1, LBX1, CFC1B, PDE6C, SLC67A1, ST6GAL1, UPB1, OR4C13, TBC1D8B, STARD3, ABCA7, TFCP2, KRTAP5-6, PNMT, ETFA, PTGER1, MOG,
CCL24, TAX1BP1, BLVRA, LUC7L, IFI27, TMCC3, TARS3, GPHA2, PDIK1L, TAB1, RTN4RL1, PMFBP1, RNF151, SPINK6, FBXL15, CASD1, RAB11B, IMMP1L, ACTR1B, OR51B6, ALDH2, BTBD6, OR8K1, CAVIN3, PAX8,
SLC2A7, PLK5, PPP1R1B, KCNQ2, TDRD7, FAM120B, CHST14, NMB, TCTA, SPEF1, MOSPD1, MUC6, KLHL1, LIPN, CASP14, CNGB1, CA5B, OR2S2, OR10G7, EPO, IL1R2, NLRX1, LCAT, VWA5A, GPR65,
ALOX12, OR5C1, USP11, TCAP, DIO3, LUZP4, NKAIN1, SOX17, UBXN2B, SGSM3, APOL3, FLRT3, GJA8, SERPINA11, SEPTIN9, SERTM1, MMP11, FSHB, FZR1, ZNF195, MRAP, SFI1, SYTL4, BIRC2, LCNL1,
FLG, NOMO1, KCNB2, UTF1, MATN3, TAAR5, LILRA2, PRKN, ARMCX4, ACSBG1, TEX2, R3HDML, OR2A12, RIPOR1, ZNRF1, CFC1, OTUD7A, LMAN2L, HSD17B2, ADGRD1, PRMT8, GRIA4, PLBD2, OR6V1, TK2,
CEP104, EFNA1, PRSS48, ZNF543, SULT1C3, HSPA2, NCKIPSD, IL13, SLC15A3, JMJD7, KRTAP10-2, CTRL, TESK1, TGM6, DEFB126, OAS2, SLC35A4, CD160, GSDMB, MCHR1, UPK3A, SPMIP6, GDF9, PUM1, ZNF610,
TESPA1, PDE6A, OR10H5, ZIC4, SEC24D, ERBB2, PF4V1, OR2G6, IL12B, HSPG2, ZBTB26, ZBTB40, ZSCAN10, LYG2, ADGRL1, KLF17, CNIH4, SLC39A5, OR2B3, LGALS13, GHDC, IGFBP2, GPC3, EVC2, GOT1L1,
TOM1, MATCAP1, MYOZ3, NUMB, S1PR4, CMKLR2, PLB1, DLEU7, LOXHD1, HAO2, MS4A14, DCC, NUCB1, DACT2, HASPIN, TLX3, DCLK3, LEMD1, SPMIP5, WFDC12, ST6GALNAC2, NTN3, CCN2, SEPTIN3, RBM33,
SOFU1, EXOC4, ZNF248, LRP1, PSD4, FSTL4, BOD1L2, PRELID3A, ARHGAP8, PAFAH1B3, CLMN, ATOSB, APBB2, C1orf116, SLC35D3, EFNA5, KLHDC1, TOLLIP, FZD10, LCK, CGA, STX1A, SIGLEC1, CES2, NALCN,
OR4K17, ARFGEF3, AP4B1, KCND1, DEGS2, NEUROG1, CLDN19, ZNF442, PRSS37, DIPK1C, TMEM132B, PCNX2, NEUROD2, KRTAP4-9, AP1AR, CYP1B1, APPL2, DCUN1D1, PAX4, POMC, NAP1L5, ZNF440, ZMYND10, COL27A1, OR56A1,
MAGEB1, IL17B, STAU1, SMIM3, CHAD, ATF7IP2, ATRN, OR52K2, UQCC4, GPAT2, LAT2, CHCT1, TCF25, LRRFIP1, ADAMTS3, F2RL3, MALL, CAPS, DUSP14, TIMD4, FGD3, C1QL3, OR1C1, CLEC7A, ADRA2B,
CCDC60, KCNK16, MMP14, IFITM1, ZNF850, GSTZ1, ZYX, PCDHA1, TRAF2, LOC105375355, ARPP21, ASPG, SNX20, CLDN9, ANKRD23, GJD3, DYNC1LI2, ZNF35, HEMGN, APOC4, ZNF415, OR2M5, TMEM54, S1PR5, TLR9,
NNMT, KLHDC3, TMEM207, SHROOM1, ITIH1, FERMT3, CD70, CCDC12, C8orf58, PVR, EPCIP, BZW1, MS4A7, NCDN, NQO2, FKBP1B, BET1, STC2, CAMK2B, KRTAP10-1, WNT6, ZSWIM3, XAF1, FLRT1, APOOL,
DDR2, MARK1, OR5H6, PDLIM3, RETREG1, RBBP8NL, HLA-DQB1, CFAP221, SLC39A1, ZNF382, EMP3, MOS, TGM5, ARHGDIB, DLGAP3, MB21D2, SEMA5B, LNP1, SPRN, FUCA1, NUP62CL, FUT5, VAMP4, WDR41, SEL1L2,
FZD6, CCL26, ROR2, CHRNA10, KCNE5, IL40, ENPP7, REG3A, LY6G5B, ZNF57, FAM47E, SERPINB4, DUS3L, EGLN1, HOXC9, KRTAP22-2, SNRK, SIX2, DSP, OR10V1, PLEKHS1, PAOX, SLC9A2, NR1D1

Gene list: SKOV3
Link: https://depmap.org/portal/cell_line/ACH-000811
